Phenotype: mislocalized eMTOC
Species: Schizosaccharomyces pombe
Database: PomBase single-locus phenotype annotations
Description: A cell phenotype observed in the vegetative growth phase of the life cycle in which a cell forms an equatorial microtubule organizing center in an abnormal location. The normal location is at the center of the cell.
Identifier: FYPO:0001417
Synonyms: mislocalised eMTOC; mislocalized eMTOC during vegetative growth; mislocalized equatorial microtubule organizing center
Parent terms: is a abnormal microtubule cytoskeleton during vegetative growth

Genes whose perturbation gives this phenotype (1):
- pom1 (DYRK family cell polarity protein kinase Pom1): pom1-1 (unknown, Not assayed or wild type, microscopy) PMID:9573052
